Organism: Homo sapiens
Source: DSigDB
Evidence: ChEMBL activity

Targets (5):
- ATAD5 (ATPase family AAA domain containing 5): Potency 9200.0 nM
- CYP2D6 (cytochrome P450 family 2 subfamily D member 6 (gene/pseudogene)): Potency 3981.1 nM
- HSD17B10 (hydroxysteroid 17-beta dehydrogenase 10): Potency 39810.7 nM; Potency 31622.8 nM; Potency 25118.9 nM
- HTT (huntingtin): Potency 15848.9 nM
- RECQL (RecQ like helicase): Potency 14125.4 nM

Compound: harmaline
